# CL-31308

Organism: Homo sapiens
Source: Probes & Drugs

Targets (4):
- LEF: biochemical pActivity 5.3
- AMPC: biochemical pActivity 4.05
- FFP: biochemical pActivity 4.25
- RORC (RAR related orphan receptor C): biochemical pActivity 4.8
